Relations of Homo sapiens SLC38A10 in curated interaction databases, through Pathway Commons

SLC38A10 interacts with ALDH3B2 (BioGRID) [PMID 33961781]; ARMC6 (BioGRID) [PMID 33961781]; B4GAT1 (BioGRID) [PMID 33961781]; BSND (BioGRID) [PMID 33961781]; C1orf54 (BioGRID) [PMID 33961781]; CCDC47 (BioGRID) [PMID 35271311]; CD1B (BioGRID) [PMID 26186194]; CD3D (BioGRID) [PMID 33961781]; CHRNA1 (BioGRID) [PMID 33961781]; CHRNA4 (BioGRID) [PMID 33961781]; CLEC12B (BioGRID) [PMID 33961781]; CLEC2D (BioGRID) [PMID 33961781]; CLEC4E (BioGRID) [PMID 33961781]; CNPY3 (BioGRID) [PMID 36966971]; DYRK1A (BioGRID) [PMID 31024071]; EDEM2 (IntAct/BioGRID) [PMID 28514442, 33961781]; EFNA2 (BioGRID) [PMID 33961781]; ERGIC3 (BioGRID) [PMID 26186194]; FFAR1 (BioGRID) [PMID 33961781]; FURIN (BioGRID) [PMID 33961781]; GAA (BioGRID) [PMID 33961781]; GP5 (BioGRID) [PMID 33961781]; HAX1 (BioGRID) [PMID 33961781]; HFE (BioGRID) [PMID 33961781]; HLA-DPA1 (IntAct/BioGRID) [PMID 26186194, 28514442, 33961781].
SLC38A10 interacts with HLA-DQA1 (BioGRID) [PMID 33961781]; HLA-DRA (BioGRID) [PMID 33961781]; HNF4A (BIND) [PMID 14988562]; HTR3C (IntAct/BioGRID) [PMID 26186194, 28514442, 33961781]; ISLR (BioGRID) [PMID 33961781]; KCNA2 (BioGRID) [PMID 33961781]; KIF5B (IntAct/BioGRID) [PMID 26496610]; KLRB1 (BioGRID) [PMID 33961781]; LY86 (BioGRID) [PMID 33961781]; METTL14 (BioGRID) [PMID 36597993]; MGARP (BioGRID) [PMID 33961781]; NAAA (BioGRID) [PMID 26186194, 33961781]; NCAPH (IntAct/BioGRID) [PMID 26496610]; NCEH1 (BioGRID) [PMID 33961781]; NRG1 (BioGRID) [PMID 26186194]; PPIB (IntAct/BioGRID) [PMID 30021884]; RAMP3 (BioGRID) [PMID 33961781]; RNF123 (BioGRID) [PMID 29676528]; S1PR1 (BioGRID) [PMID 33961781]; SCN4A (BioGRID) [PMID 33961781]; SGCA (BioGRID) [PMID 33961781]; SMAD4 (BioGRID) [PMID 31932471]; SYNGR1 (BioGRID) [PMID 33961781]; SYP (IntAct/BioGRID) [PMID 28514442, 33961781]; THTPA (BioGRID) [PMID 33961781].
SLC38A10 interacts with TMEM169 (BioGRID) [PMID 33961781]; TOP3B (BioGRID) [PMID 35748872]; TOR1AIP2 (IntAct/BioGRID) [PMID 28514442, 33961781]; TSPAN15 (BioGRID) [PMID 33961781]; TSPAN17 (BioGRID) [PMID 33961781]; VSIG4 (BioGRID) [PMID 33961781]; YTHDC1 (BioGRID) [PMID 34048709]; ZFP36L2 (BioGRID) [PMID 29449217]; ZRANB1 (BioGRID) [PMID 35944360].